Organism: Homo sapiens
Source: miEAA, GO Annotations indirect mature

microRNAs (141):
- hsa-miR-106b-3p
- hsa-miR-10a-5p
- hsa-miR-1183
- hsa-miR-1249-5p
- hsa-miR-1275
- hsa-miR-1296-3p
- hsa-miR-1321
- hsa-miR-141-3p
- hsa-miR-149-3p
- hsa-miR-149-5p
- hsa-miR-155-5p
- hsa-miR-181b-2-3p
- hsa-miR-181b-3p
- hsa-miR-192-5p
- hsa-miR-193b-3p
- hsa-miR-193b-5p
- hsa-miR-200a-3p
- hsa-miR-215-5p
- hsa-miR-2276-5p
- hsa-miR-2355-5p
- hsa-miR-25-3p
- hsa-miR-30a-5p
- hsa-miR-3120-5p
- hsa-miR-3126-5p
- hsa-miR-3170
- hsa-miR-329-3p
- hsa-miR-34b-3p
- hsa-miR-361-3p
- hsa-miR-362-3p
- hsa-miR-3667-3p
- hsa-miR-3679-3p
- hsa-miR-370-5p
- hsa-miR-378j
- hsa-miR-3941
- hsa-miR-412-3p
- hsa-miR-4251
- hsa-miR-4256
- hsa-miR-4270
- hsa-miR-432-3p
- hsa-miR-4323
- hsa-miR-4420
- hsa-miR-4433a-3p
- hsa-miR-4433b-3p
- hsa-miR-4441
- hsa-miR-4481
- hsa-miR-4496
- hsa-miR-4510
- hsa-miR-4525
- hsa-miR-4659a-3p
- hsa-miR-4659b-3p
- hsa-miR-4665-5p
- hsa-miR-4723-5p
- hsa-miR-4728-5p
- hsa-miR-4738-3p
- hsa-miR-4739
- hsa-miR-4745-5p
- hsa-miR-4750-3p
- hsa-miR-4756-5p
- hsa-miR-4768-3p
- hsa-miR-4782-5p
- hsa-miR-5010-5p
- hsa-miR-5089-5p
- hsa-miR-518c-5p
- hsa-miR-5195-5p
- hsa-miR-521
- hsa-miR-539-5p
- hsa-miR-548a-5p
- hsa-miR-548ab
- hsa-miR-548ad-5p
- hsa-miR-548ae-3p
- hsa-miR-548ae-5p
- hsa-miR-548ah-3p
- hsa-miR-548aj-3p
- hsa-miR-548ak
- hsa-miR-548am-3p
- hsa-miR-548am-5p
- hsa-miR-548ap-5p
- hsa-miR-548aq-3p
- hsa-miR-548aq-5p
- hsa-miR-548ar-5p
- hsa-miR-548as-5p
- hsa-miR-548au-5p
- hsa-miR-548ay-5p
- hsa-miR-548b-5p
- hsa-miR-548bb-5p
- hsa-miR-548c-5p
- hsa-miR-548d-5p
- hsa-miR-548h-5p
- hsa-miR-548i
- hsa-miR-548j-3p
- hsa-miR-548j-5p
- hsa-miR-548o-5p
- hsa-miR-548w
- hsa-miR-548x-3p
- hsa-miR-548y
- hsa-miR-559
- hsa-miR-5698
- hsa-miR-5706
- hsa-miR-603
- hsa-miR-6085
- hsa-miR-6127
- hsa-miR-6129
- hsa-miR-6130
- hsa-miR-6133
- hsa-miR-619-5p
- hsa-miR-625-5p
- hsa-miR-626
- hsa-miR-6506-5p
- hsa-miR-6734-3p
- hsa-miR-6742-5p
- hsa-miR-6750-5p
- hsa-miR-6754-3p
- hsa-miR-6754-5p
- hsa-miR-6759-3p
- hsa-miR-6760-3p
- hsa-miR-6768-5p
- hsa-miR-6785-5p
- hsa-miR-6793-3p
- hsa-miR-6797-5p
- hsa-miR-6802-3p
- hsa-miR-6813-5p
- hsa-miR-6822-5p
- hsa-miR-6834-5p
- hsa-miR-6839-5p
- hsa-miR-6846-3p
- hsa-miR-6855-5p
- hsa-miR-6856-3p
- hsa-miR-6859-3p
- hsa-miR-6870-5p
- hsa-miR-6875-3p
- hsa-miR-6875-5p
- hsa-miR-6876-3p
- hsa-miR-6883-5p
- hsa-miR-7106-5p
- hsa-miR-7111-5p
- hsa-miR-765
- hsa-miR-766-5p
- hsa-miR-7845-5p
- hsa-miR-8065
- hsa-miR-8485
- hsa-miR-921

microRNA set: regulation of cardiolipin metabolic process (GO:1900208)
